Elevated urine mevalonic acid level
Homo sapiens, Human Phenotype Ontology gene annotations

An abnormally increased amount of mevanolate in the urine. Mevanolate is that hydroxy monocarboxylic acid anion that is the conjugate base of mevalonic acid.

Identifier: HP:0032638
Synonyms: Elevated urine mevalonate; Elevated urine mevalonate levels; Elevated urine mevalonic acid; Mevalonate aciduria
Parent terms: is a Elevated urinary carboxylic acid

Genes with this phenotype in their diseases (1):
- MVK (mevalonate kinase): hyperimmunoglobulinemia D with periodic fever (OMIM:260920, 33/33); mevalonic aciduria (OMIM:610377, 7/7)
